# DNA synthesis involved in UV-damage excision repair

Organism: Caenorhabditis elegans
Source: Gene Ontology annotations
Aspect: biological process
Evidence codes: IBA biological aspect of ancestor

Any DNA synthesis that is involved in UV-damage excision repair.

Genes annotated directly (1):
- R04F11.3 (DNA polymerase delta subunit 3): involved in, IBA

Identifier: GO:1904161
Synonyms: DNA synthesis involved in UV-damaged DNA endonuclease-dependent excision repair; DNA synthesis involved in UVDE-dependent excision repair; DNA synthesis involved in UVER
Parent terms: is a DNA synthesis involved in DNA repair; part of UV-damage excision repair
